Organism: Homo sapiens
Source: Enrichr library lncHUB lncRNA Co-Expression
Set type: genes whose expression correlates most with the named gene across public RNA-seq samples
Resource: https://amp.pharm.mssm.edu/lnchub/

Genes (100):
- AKAP14 (A-kinase anchoring protein 14)
- ANKRD66 (ankyrin repeat domain 66)
- APLP2 (amyloid beta precursor like protein 2)
- APOBEC4 (apolipoprotein B mRNA editing enzyme catalytic polypeptide like 4)
- ARMC3 (armadillo repeat containing 3)
- ARMCX2 (armadillo repeat containing X-linked 2)
- ARMCX3 (armadillo repeat containing X-linked 3)
- ATP13A4 (ATPase 13A4)
- C10orf95 (chromosome 10 open reading frame 95)
- C11orf97 (chromosome 11 open reading frame 97)
- C6orf118 (chromosome 6 open reading frame 118)
- CAPSL (calcyphosine like)
- CATSPERD (catsper channel auxiliary subunit delta)
- CCDC17 (coiled-coil domain containing 17)
- CCDC187 (coiled-coil domain containing 187)
- CCDC33 (coiled-coil domain containing 33)
- CD164L2 (CD164 molecule like 2)
- CDHR4 (cadherin related family member 4)
- CFAP144 (cilia and flagella associated protein 144)
- CFAP161 (cilia and flagella associated protein 161)
- CFAP276 (cilia and flagella associated protein 276)
- CFAP299 (cilia and flagella associated protein 299)
- CFAP43 (cilia and flagella associated protein 43)
- CFAP45 (cilia and flagella associated protein 45)
- CFAP53 (cilia and flagella associated protein 53)
- CFAP65 (cilia and flagella associated protein 65)
- CFAP77 (cilia and flagella associated protein 77)
- CFAP90 (cilia and flagella associated protein 90)
- CIBAR2 (CBY1 interacting BAR domain containing 2)
- CIMAP3 (ciliary microtubule associated protein 3)
- CIMIP1 (ciliary microtubule inner protein 1)
- CIMIP6 (ciliary microtubule inner protein 6)
- CLXN (calaxin)
- CNGA4 (cyclic nucleotide gated channel subunit alpha 4)
- CRYGN (crystallin gamma N)
- CTSB (cathepsin B)
- DAPK2 (death associated protein kinase 2)
- DCDC2B (doublecortin domain containing 2B)
- DCSTAMP (dendrocyte expressed seven transmembrane protein)
- DHRS3 (dehydrogenase/reductase 3)
- DNAAF6 (dynein axonemal assembly factor 6)
- DNAI1 (dynein axonemal intermediate chain 1)
- DNAI2 (dynein axonemal intermediate chain 2)
- DNAI4 (dynein axonemal intermediate chain 4)
- DOCK9 (dedicator of cytokinesis 9)
- DRC1 (dynein regulatory complex subunit 1)
- DRC11 (dynein regulatory complex subunit 11)
- DRC2 (dynein regulatory complex subunit 2)
- DRC3 (dynein regulatory complex subunit 3)
- DTX4 (deltex E3 ubiquitin ligase 4)
- ECRG4 (ECRG4 augurin precursor)
- FAM216B (family with sequence similarity 216 member B)
- FANK1 (fibronectin type III and ankyrin repeat domains 1)
- FSCN2 (fascin actin-bundling protein 2, retinal)
- GAS2L2 (growth arrest specific 2 like 2)
- ITGA9 (integrin subunit alpha 9)
- LCA5 (lebercilin LCA5)
- LCN12 (lipocalin 12)
- LMO3 (LIM domain only 3)
- LRRC18 (leucine rich repeat containing 18)
- LRRC43 (leucine rich repeat containing 43)
- LRRC46 (leucine rich repeat containing 46)
- LRRC71 (leucine rich repeat containing 71)
- MORN5 (MORN repeat containing 5)
- MUC15 (mucin 15, cell surface associated)
- NKX2-1 (NK2 homeobox 1)
- NOD1 (nucleotide binding oligomerization domain containing 1)
- NPC2 (NPC intracellular cholesterol transporter 2)
- ODAD1 (outer dynein arm docking complex subunit 1)
- ODAD4 (outer dynein arm docking complex subunit 4)
- PDE5A (phosphodiesterase 5A)
- PPIL6 (peptidylprolyl isomerase like 6)
- PRR29 (proline rich 29)
- RIBC1 (RIB43A domain with coiled-coils 1)
- ROPN1L (rhophilin associated tail protein 1 like)
- RSPH1 (radial spoke head component 1)
- RSPH4A (radial spoke head component 4A)
- RTL4 (retrotransposon Gag like 4)
- SAXO4 (stabilizer of axonemal microtubules 4)
- SFTA3 (surfactant associated 3)
- SLC17A5 (solute carrier family 17 member 5)
- SNTN (sentan, cilia apical structure protein)
- SNX1 (sorting nexin 1)
- SPA17 (sperm autoantigenic protein 17)
- SPMIP6 (sperm microtubule inner protein 6)
- ST3GAL5 (ST3 beta-galactoside alpha-2,3-sialyltransferase 5)
- STK33 (serine/threonine kinase 33)
- STOML3 (stomatin like 3)
- TCERG1L (transcription elongation regulator 1 like)
- TEKT1 (tektin 1)
- TEKT2 (tektin 2)
- TEKT4 (tektin 4)
- TG (thyroglobulin)
- TMEM243 (transmembrane protein 243)
- TSHR (thyroid stimulating hormone receptor)
- TUBA4B (tubulin alpha 4b)
- UBXN10 (UBX domain protein 10)
- WDR38 (WD repeat domain 38)
- WDR86 (WD repeat domain 86)
- ZMYND10 (zinc finger MYND-type containing 10)

Set: WDR86-AS1
